# PMC6499833-42003 2019 391 MOESM6 ESM.xlsx-gene Expression up-ID

Organism: Homo sapiens
Source: Enrichr library Rummagene signatures
Set type: gene sets mined from supplementary tables of open-access papers
Resource: https://rummagene.com/

Labelled up (1773):
AADAC, AAK1, AARS1, ABCA7, ABCB9, ABHD15, ABHD16A, ABHD16B, ABHD4, ABHD6, ABL2, ABRAXAS2, ACBD3, ACBD6, ACKR3, ACOT8, ACSF3, ACTA2, ACTG1, ACTR1B, ACVR2B, ADAMTS17, ADAMTSL3, ADAMTSL5, ADAT3,
ADGRE2, ADGRE5, ADO, ADPRM, AEN, AFF1, AFF4, AFG1L, AFTPH, AGA, AGAP1, AGER, AGO3, AGPAT4, AGRN, AHI1, AHR, AIG1, AK5, AKAP13, AKAP3, AKAP7, AKNA, AKR1E2, ALAS1,
ALDH1L2, ALDH4A1, ALG14, ALG2, ALKBH1, ALKBH3, ALKBH8, AMFR, AMH, AMIGO3, AMPD3, ANG, ANKAR, ANKDD1A, ANKMY1, ANKRD10, ANKRD11, ANKRD12, ANKRD13D, ANKRD16, ANKRD37, ANXA2R, AOC3, AOPEP, AP1AR,
APBB3, ARC, ARF6, ARHGAP21, ARHGAP26, ARHGAP27, ARHGAP33, ARHGAP39, ARHGEF10L, ARHGEF17, ARHGEF3, ARID4A, ARID4B, ARID5A, ARMC5, ARRDC3, ARRDC4, ASB7, ASCC2, ASNS, ASXL1, ATF2, ATF3, ATF4, ATF7IP,
ATG13, ATOSA, ATP6V1C2, ATRX, ATXN7, AVPI1, AXIN1, AZIN2, B3GNT5, BACH1, BACH2, BAG3, BAMBI, BARD1, BBC3, BCAR3, BCAS3, BCKDHA, BCL2L11, BCL2L2, BCL9, BCLAF3, BCOR, BCR, BEND6,
BEST1, BHLHA15, BHLHE40, BICD1, BICDL1, BICRA, BICRAL, BLOC1S3, BLOC1S4, BLTP3A, BORCS6, BPHL, BRCA2, BRICD5, BRMS1L, BRPF1, BRPF3, BTBD6, BTBD7, BTG1, BTN2A1, BTN2A2, BTN2A3P, BTNL9, C1QTNF3,
CA5B, CAAP1, CAB39L, CACNA1B, CACNB1, CACNB4, CALD1, CALHM2, CALML4, CAMK4, CAMSAP2, CAMTA2, CARMIL2, CARS1, CARS2, CASP2, CASP8AP2, CATSPER2, CATSPER3, CBARP, CBFA2T2, CBLL1, CBLL2, CBR3, CBX4,
CBX8, CCDC110, CCDC142, CCDC149, CCDC157, CCDC159, CCDC174, CCDC24, CCDC62, CCDC71L, CCDC78, CCDC85B, CCDC88C, CCDC9, CCNB1IP1, CCNB3, CCNO, CCNT2, CCSER2, CD164L2, CD99L2, CDADC1, CDC14A, CDC42EP2, CDCA2,
CDH11, CDIN1, CDK10, CDK2AP2, CDK3, CDK5R1, CDR2, CDR2L, CDRT4, CDT1, CDX2, CEBPB, CEBPG, CENATAC, CENPS, CENPS-CORT, CENPU, CENPV, CEP112, CEP162, CEP72, CEP85L, CEP95, CES3, CETN2,
CFAP119, CFAP157, CFAP263, CFDP1, CHAC1, CHD1L, CHD2, CHFR, CHIC2, CHKA, CHKB, CHMP1B, CHRNA10, CHRNA5, CHST11, CHST3, CHSY1, CHTF18, CITED2, CITED4, CKAP2L, CKMT1A, CKMT1B, CLASRP, CLBA1,
CLCN6, CLDN15, CLEC11A, CLK1, CLK4, CLN8, CLP1, CNFN, CNNM2, CNNM3, CNOT12, CNST, CNTF, COBL, COL27A1, COMMD4, COQ8A, CORO1A, CORO6, CPAP, CPEB3, CPM, CPNE1, CPQ, CPT1B,
CRACD, CRACR2B, CRAMP1, CREB1, CREB3L2, CREB5, CREBRF, CREBZF, CRELD1, CRELD2, CROCC, CRTC2, CRYGS, CSAD, CSNK1G1, CSNK2B, CSRNP1, CSTF2T, CTDSPL2, CTH, CTRL, CUL9, CXCL1, CXCL2, CXCL3,
CYP20A1, DAB1, DAPK1, DBF4, DCAF17, DCAF4, DCAF4L1, DCAF4L2, DCK, DCLK2, DCLRE1B, DCLRE1C, DCUN1D2, DCUN1D3, DDHD2, DDI2, DDIT3, DDIT4, DDX28, DDX55, DEDD2, DENND1B, DERL3, DET1, DEXI,
DGCR6, DGCR6L, DHCR24, DHCR7, DHRS2, DHRS7B, DISP1, DLG4, DMPK, DMTF1, DNAAF11, DNAAF4, DNAJA4, DNAJB1, DNAJB11, DNAJB4, DNAJB9, DNAJC1, DNAJC16, DNAJC25, DNAJC25-GNG10, DNAJC27, DNAJC3, DNHD1, DOCK6,
DOK3, DPCD, DPYSL2, DTL, DTNB, DUSP12, DUSP16, DUSP22, DUSP4, DUSP5, DXO, DYRK1A, DYRK1B, DYRK2, DYRK3, E2F1, E2F2, E2F6, E2F8, EAPP, EBP, EDEM1, EDEM2, EEF2KMT, EEIG1,
EGFL8, EGR1, EHD1, EID1, EID2, EID3, EIF2AK3, EIF2B2, EIF4A2, ELF2, EMC1, EMC9, ENC1, ENGASE, ENO3, ENTR1, ENTREP1, EOMES, EP300, EPB41L4A, EPC1, EPHA2, EPM2AIP1, EPN3, ERBB3,
ERBB4, ERCC4, ERCC6L2, ERI2, ERICH1, ERN1, ERO1B, ERP44, ERRFI1, ESPNL, ESS2, ETV1, ETV3, ETV4, ETV5, EVA1B, EVA1C, EVI5L, EVL, EXOSC6, EYA1, FADD, FAHD1, FAHD2A, FAHD2B,
FAM110A, FAM117B, FAM120C, FAM133A, FAM133B, FAM151B, FAM174B, FAM193B, FAM222A, FAM229A, FAM229B, FAM234B, FAM3A, FAM53B, FAM76A, FAM76B, FAM81A, FAM86B1, FAM86B2, FANCF, FANK1, FAS, FASTKD3, FAT4, FAXC,
FBXL12, FBXL14, FBXL2, FBXL8, FBXO10, FBXO16, FBXO25, FBXO42, FBXO44, FBXO45, FBXO5, FBXO9, FBXW10, FBXW10B, FBXW7, FCHSD1, FDXACB1, FEM1A, FEM1B, FEM1C, FGD6, FGGY, FHIP1A, FHIT, FICD,
FKBP11, FKBP7, FLAD1, FLCN, FLVCR1, FNBP4, FOSB, FOSL1, FOXD4, FOXD4L1, FOXD4L3, FOXD4L4, FOXD4L5, FOXD4L6, FOXF1, FOXK1, FOXK2, FOXL2, FOXN2, FOXN3, FOXO1, FOXO3, FOXP2, FRAT2, FRMD4B,
FRS2, FRYL, FSD1L, FYCO1, FYRD1, FZD1, FZD5, FZD8, G0S2, GABRA3, GADD45A, GADD45GIP1, GALK2, GALNT13, GALNT4, GAREM1, GARNL3, GARS1, GATA6, GATM, GBX2, GCC1, GCH1, GCNT1, GDF15,
GDPGP1, GEMIN4, GFOD1, GIGYF1, GIN1, GJB3, GJB5, GLCCI1, GLIS3, GMEB1, GNA12, GNA13, GNAL, GNB3, GNGT1, GNRH1, GOLPH3L, GON4L, GORAB, GPAT3, GPATCH2, GPATCH8, GPC2, GPC3, GPCPD1,
GPHRA, GPHRB, GPR137B, GPR19, GPR75, GPRC5D, GPT2, GRPEL2, GTSE1, GUCA1B, GUCY1A1, GUF1, GZF1, H1-2, H1-4, H2AC25, H2AJ, H2AX, H2BC13, H2BC5, HADH, HASPIN, HAUS2, HBE1, HBP1,
HBQ1, HCFC2, HDAC10, HEATR6, HECA, HECTD2, HELB, HERPUD1, HEXIM2, HGH1, HIC2, HID1, HINFP, HIPK3, HIVEP1, HIVEP2, HIVEP3, HJURP, HMGCLL1, HMGCS1, HMOX1, HNRNPA1, HNRNPA1L2, HNRNPA1L3, HNRNPH1,
HOOK1, HOOK2, HOXB3, HOXC6, HPDL, HPS4, HRH1, HS3ST3A1, HS3ST3B1, HSCB, HSD11B2, HSD17B11, HSD17B6, HSF4, HSP90B1, HSP90B2P, HSPA13, HSPA5, HSPBAP1, HTT, HUNK, HUS1, HYPK, ICA1, ICAM5,
ICOSLG, IDNK, IFIT1, IFIT1B, IFIT2, IFIT3, IGF1R, IGFBP6, IGSF3, IKZF4, IKZF5, IL15, IL17B, IL18BP, IL20RB, IL36R, IL4R, IL6ST, IMMP1L, IMP3, IMPA2, INAFM1, INAFM2, ING1, ING4,
INO80D, INPP4B, INPP5E, INSIG1, IQCB1, IQCH, IQCK, IRF2BP2, IRF2BPL, IRF7, IRF9, IRX4, ISG20, ISL2, ISYNA1, ITGA2, ITGB5, ITPKC, ITPRIP, IVNS1ABP, JADE2, JDP2, JMJD1C, JMJD6, JMJD7,
JMY, KANK3, KANSL2, KAT6A, KCNAB2, KCNAB3, KCNC4, KCNG1, KCNK13, KCNK2, KCNK5, KCNQ1, KCTD13, KCTD21, KDM4C, KDM6A, KDM6B, KHDC1, KHDC1L, KHDRBS3, KIAA0753, KIAA1217, KIAA1958, KIF24, KIF3C,
KIF5A, KIZ, KLF10, KLF11, KLF3, KLF4, KLHL15, KLHL21, KLHL24, KLHL25, KLHL36, KMT2C, KMT2D, KMT5A, L3MBTL1, LARP1B, LAT, LATS1, LATS2, LCA5, LCAT, LCMT2, LCOR, LDLR, LENG1,
LENG8, LETMD1, LIN7B, LINGO2, LINS1, LIPT1, LMBR1L, LNPK, LOXL1, LPAR1, LPCAT4, LPIN1, LRATD2, LRBA, LRIF1, LRIG2, LRMDA, LRRC14, LRRC27, LRRC28, LRRC37A, LRRC37A2, LRRC37A3, LRRC37B, LRRC49,
LRRC69, LRRC75B, LRRC8A, LRRC8C, LRRC8D, LRRC8E, LSG1, LTB4R, LURAP1L, LYG1, LYPD6B, LZTFL1, MACO1, MACROD2, MAD1L1, MAD2L1BP, MAFF, MALL, MAMDC4, MAML2, MAMLD1, MANF, MAOA, MAP1S, MAP2K1,
MAP2K5, MAP3K10, MAP3K21, MAP3K3, MAP3K7CL, MAPK15, MAPK7, MAPK8IP3, MARCHF1, MARS1, MAST1, MASTL, MBD4, MBD6, MBOAT7, MBTPS1, MCEE, MCF2L, MCM9, MCRIP2, MDC1, MDM2, MDM4, MECP2, MED12L,
MED26, MED30, MED31, MED7, MEF2A, MERTK, METTL22, METTL25B, MEX3C, MEX3D, MFHAS1, MFSD11, MFSD2A, MFSD8, MGAT2, MGAT5B, MGLL, MGP, MID1, MID1IP1, MIDEAS, MIEF1, MISP, MITF, MKI67,
MKRN1, MKRN3, MKRN4P, MKX, MLH1, MLKL, MLLT3, MMP17, MNS1, MOCS3, MOK, MON1A, MON1B, MPHOSPH9, MPP3, MPRIP, MRM3, MRPL30, MRPL48, MSANTD3-TMEFF1, MSANTD4, MSH3, MSL2, MSMO1, MTCL1,
MTF1, MTFMT, MTG2, MTHFD2, MTMR12, MTMR3, MTRFR, MTRR, MTUS1, MTUS2, MTX1, MVD, MVK, MXD1, MXI1, MYB, MYO15B, MYO5B, MYO9A, MYOM2, MYSM1, MZF1, N4BP1, N4BP2L2, NAA16,
NAA60, NAA80, NAAA, NAB2, NADK, NAIF1, NAP1L5, NAPB, NARS1, NAV3, NCBP2AS2, NCK1, NCK2, NCKAP5, NDRG4, NDUFAF5, NEDD4L, NEDD9, NEIL1, NEK11, NEK8, NEURL2, NF1, NFATC1, NFATC2,
NFIL3, NFKBID, NGLY1, NGRN, NHERF1, NHS, NHSL1, NID2, NIPSNAP3A, NIPSNAP3B, NKAPD1, NLRP1, NLRX1, NME6, NMRK1, NOD1, NOD2, NOL4L, NOM1, NPC1, NPHP3, NPM2, NPR2, NR0B1, NR1D1,
NR1D2, NR1H3, NR4A1, NR6A1, NRARP, NRBF2, NRDE2, NRG4, NRIP1, NSDHL, NSMCE3, NSRP1, NT5C2, NT5DC3, NT5M, NUDCD3, NUP62, NUPR1, NXNL2, NXT1, OAF, OASL, OBI1, OGFOD2, ONECUT2,
ONECUT3, OPN3, ORAI3, OSBPL10, OSER1, OSGIN1, OSR2, OTUD1, OTUD3, OVGP1, PABPC1L, PAN2, PARD6B, PARP6, PBX3, PBX4, PBXIP1, PCCA, PCDH7, PCGF1, PCGF6, PCK2, PCLO, PCMTD1, PCNX2,
PCOLCE, PCSK6, PCSK7, PCSK9, PDE2A, PDE5A, PDK1, PDP1, PDSS1, PDZD2, PDZD8, PEDS1, PEDS1-UBE2V1, PELO, PER1, PER2, PEX11A, PFKFB4, PGF, PGM3, PGP, PGS1, PHC3, PHF14, PHF7,
PHKG2, PHLDA1, PHLDA3, PHLPP2, PHYKPL, PIGN, PIH1D1, PIK3IP1, PILRB, PIM1, PIMREG, PIP5KL1, PITX2, PKD1, PKP1, PLA2G6, PLCD4, PLCL1, PLCL2, PLCXD2, PLEKHA6, PLEKHF1, PLEKHG1, PLEKHM1, PLEKHM3,
PLEKHO1, PLK3, PLP2, PLPP3, PLPP6, PLXNA2, PLXNA3, PMAIP1, PMEPA1, PML, PNMA1, PNN, PNRC1, POC1B, POC1B-GALNT4, POFUT3, POLM, POLR1G, POLR1H, POLR2M, POLR3H, POMK, POMT2, POP7, POU2F1,
PPARGC1B, PPIP5K1, PPM1D, PPM1K, PPP1R12B, PPP1R13B, PPP1R15A, PPP1R3B, PPP1R3E, PPP3CC, PPP4R3A, PPRC1, PRB1, PRB2, PRB3, PRB4, PRDM13, PRDM15, PRDM2, PRDM4, PRDM5, PRDM6, PRH1, PRH2, PRKAB1,
PRKCH, PRKRIP1, PRMT6, PRMT9, PROSER1, PRPF31, PRPF38B, PRR14L, PRR15, PRR22, PRR3, PRR5, PRR7, PRSS53, PRSS8, PRUNE2, PSAT1, PSPC1, PSPH, PSTK, PTBP2, PTCH1, PTGS2, PTK2B, PTPN4,
PTPRE, PTPRH, PTRH2, PUS1, PXDC1, PXK, PYROXD2, QRICH2, QTGAL, QTRT2, RAB30, RAB3C, RAB40A, RAB40AL, RAB40B, RAB4A, RABGEF1, RABL2A, RABL2B, RAD51B, RAD54L2, RAD9A, RADIL, RALGDS, RALGPS1,
RANBP17, RANBP6, RAPGEF4, RAPGEF6, RASL11A, RASSF9, RB1CC1, RBAK, RBBP6, RBM14, RBM14-RBM4, RBM15, RBM33, RBM4B, RBMX, RBSN, RCBTB1, RCCD1, RCOR3, RDH13, RDH5, REC8, REEP2, RELL1, RELL2,
RERE, RESF1, REST, REV1, REXO1, RFTN1, RFX2, RFX7, RGL1, RGL3, RGMB, RGS16, RGS20, RHBDD2, RHBDL1, RHOF, RIBC2, RIC8A, RIMKLB, RIOK3, RIT1, RLF, RMP64, RNASE4, RNF103,
RNF113A, RNF122, RNF126, RNF139, RNF168, RNF207, RNF217, RNF25, RNF43, RNF44, RNF8, RNFT2, RNLS, RNPEPL1, ROGDI, RPL22L1, RPL7A, RPP25, RPP38, RPRD2, RPS25, RPUSD2, RRAGB, RRS1, RSBN1L,
RSKR, RSPH3, RSRC2, RSRP1, RTBDN, RTN2, RUBCN, RUFY3, RUNX1, RWDD2A, SACK1B, SAP30BP, SAP30L, SARM1, SAT1, SCAND1, SCD, SCG5, SCHIP1, SDCCAG8, SDF2L1, SDK1, SEC24D, SEC61A2, SEC63,
SECISBP2L, SELENOS, SEMA4B, SEMA4G, SEMA6C, SERGEF, SERTAD1, SESN1, SESN2, SESTD1, SETD1A, SETD1B, SETD4, SETD5, SETMAR, SETX, SFI1, SFN, SFT2D3, SFXN5, SGPP2, SH2B1, SH2B3, SH2D5, SH3BP2,
SH3BP5L, SH3TC1, SHARPIN, SHROOM3, SIAH1, SIAH2, SIM2, SIN3A, SIPA1L2, SIRAL2, SIX1, SIX2, SIX4, SIX5, SKI, SKIC8, SKIL, SLC10A3, SLC10A7, SLC15A4, SLC1A3, SLC1A4, SLC1A5, SLC22A15, SLC22A17,
SLC22A23, SLC24A1, SLC25A21, SLC25A28, SLC27A3, SLC29A3, SLC2A6, SLC30A1, SLC35A2, SLC35D4, SLC35F5, SLC37A3, SLC37A4, SLC43A2, SLC61A1, SLC66A1, SLC67A1, SLC67A2, SLC6A9, SLC7A1, SLC9A7, SLC9A8, SLC9A9, SLC9B2, SLCO1C1,
SLCO4A1, SLFN12, SLFN12L, SLPI, SLTM, SLX4, SMAD3, SMAD6, SMAP1, SMCR8, SMG5, SMG8, SMIM19, SMN1, SMN2, SMOX, SMPD1, SMPD2, SNORC, SNRK, SNTG2, SNX18, SNX21, SNX33, SNX5,
SOBP, SOCS6, SOWAHC, SOX15, SOX7, SOX9, SP140, SP140L, SP4, SPATA13, SPATA2, SPATA33, SPATA6, SPATA6L, SPATA7, SPATS2, SPATS2L, SPEF2, SPEN, SPIDR, SPINT2, SPNS2, SPOCK3, SPRED2, SPRY2,
SPSB1, SPSB3, SQLE, SRFBP1, SRGAP1, SRGAP3, SRPRB, SRRD, SRRM2, SRSF2, SRSF3, SRSF6, SRXN1, SS18L1, SSH1, ST3GAL1, ST6GALNAC4, ST6GALNAC6, STARD13, STARD5, STARD9, STC2, STEAP1, STEAP1B, STIM1,
STIMATE, STK3, STK33, STK40, STN1, STON2, STOX2, STPG4, STX1A, STX5, SUCO, SUGCT, SUGP2, SULT4A1, SUPT3H, SURF2, SURF4, SUSD6, SUV39H1, SYBU, SYDE2, SYT17, SYTL1, SYTL4, SYVN1,
TAB3, TACSTD2, TADA2B, TAF1D, TAF4, TAF4B, TAF7, TAFAZZIN, TANGO2, TANK, TAPBP, TAPT1, TARS2, TARS3, TASP1, TATDN2, TBC1D25, TBC1D2B, TBCC, TBX15, TCEA2, TCFL5, TDRKH, TECPR2, TEF,
TEKTIP1, TENT2, TENT5A, TEPSIN, TESK1, TESK2, TET2, TEX2, TFAP4, TFE3, TFEB, TFPT, TGFA, TGFB2, TGFBR2, TGIF1, TGM1, THAP2, THRAP3, THSD4, THUMPD2, TIAM1, TIAM2, TICAM1, TICRR,
TIFA, TIPARP, TJAP1, TLN2, TLR3, TLX3, TM2D2, TMC4, TMC7, TMC8, TMED6, TMED7, TMED7-TICAM2, TMEFF1, TMEM11, TMEM117, TMEM125, TMEM131L, TMEM145, TMEM160, TMEM183A, TMEM183BP, TMEM186, TMEM203, TMEM217,
TMEM217B, TMEM231, TMEM255B, TMEM260, TMEM39A, TMEM39B, TMEM51, TMEM53, TMEM63C, TMEM79, TMEM81, TMPPE, TNFRSF10A, TNFRSF10B, TNFRSF10C, TNFRSF10D, TNRC6A, TNRC6B, TOB2, TOE1, TOGARAM1, TOMM34, TOPORS, TOR1A, TP53,
TRAF6, TRAIP, TRAK1, TRAM1L1, TRAPPC5, TREX1, TRIB3, TRIM11, TRIM13, TRIM2, TRIM25, TRIM26, TRIM27, TRIM35, TRIM36, TRIM52, TRIM8, TRIML2, TRIO, TRIP4, TRMO, TRMT10B, TRNP1, TRPC1, TRPM3,
TRPM4, TSC22D2, TSC22D3, TSEN2, TSEN54, TSGA10, TSHZ1, TSPYL1, TSPYL2, TSPYL6, TSSC4, TTBK2, TTC23, TTC38, TTF1, TTF2, TTLL11, TTLL3, TUBA8, TUBE1, TULP4, TUSC1, TVP23B, TVP23C, TVP23C-CDRT4,
TXNDC11, TXNDC16, TYW2, TYW5, U2AF1L4, UBALD1, UBALD2, UBAP1, UBE2D2, UBE2O, UBN2, UBOX5, UBQLN2, UFSP1, UHRF2, UIMC1, ULBP1, ULBP2, ULBP3, ULK1, ULK4, UPP1, UQCC4, UQCC5, URGCP,
USP21, USP3, USP31, USP35, USP36, USP39, USP6NL, USP8, UTP25, UTP3, UVRAG, UVSSA, VAMP1, VAMP4, VANGL1, VASH2, VCPKMT, VEGFA, VEGFC, VEZT, VLDLR, VPS18, WARS2, WASF3, WASH2P,
WASH3P, WASH4P, WASH6P, WASHC1, WBP1, WDPCP, WDR20, WDR53, WDR73, WDR83, WDR90, WDR91, WDSUB1, WFDC2, WFS1, WHAMM, WNK4, WWOX, XBP1, XYLB, YAF2, YJEFN3, YJU2B, YOD1, YTHDF2,
YY1AP1, ZBED4, ZBTB10, ZBTB2, ZBTB21, ZBTB24, ZBTB3, ZBTB34, ZBTB35, ZBTB38, ZBTB39, ZBTB43, ZBTB48, ZBTB49, ZBTB6, ZC3H12C, ZCCHC14, ZCCHC2, ZCCHC3, ZCCHC7, ZCCHC8, ZDHHC11, ZDHHC11B, ZDHHC14, ZDHHC9,
ZEB1, ZFAND2A, ZFAND4, ZFHX3, ZFHX4, ZFP1, ZFP30, ZFP36L2, ZFP41, ZFP64, ZFP69, ZFP82, ZFPM1, ZFR, ZFX, ZG16B, ZGLP1, ZHX2, ZIC2, ZIC5, ZKSCAN2, ZKSCAN5, ZKSCAN7, ZMYM2, ZMYM5,
ZNF106, ZNF117, ZNF124, ZNF136, ZNF142, ZNF146, ZNF180, ZNF184, ZNF202, ZNF205, ZNF212, ZNF213, ZNF219, ZNF23, ZNF239, ZNF250, ZNF267, ZNF274, ZNF276, ZNF282, ZNF292, ZNF296, ZNF317, ZNF319, ZNF322,
ZNF329, ZNF354B, ZNF367, ZNF383, ZNF385B, ZNF394, ZNF398, ZNF407, ZNF408, ZNF418, ZNF420, ZNF429, ZNF436, ZNF449, ZNF45, ZNF451, ZNF462, ZNF473, ZNF490, ZNF496, ZNF557, ZNF558, ZNF566, ZNF585A, ZNF585B,
ZNF595, ZNF597, ZNF652, ZNF653, ZNF654, ZNF668, ZNF670, ZNF687, ZNF688, ZNF689, ZNF7, ZNF707, ZNF708, ZNF710, ZNF716, ZNF718, ZNF726, ZNF728, ZNF732, ZNF746, ZNF775, ZNF777, ZNF804A, ZNF821, ZNF830,
ZNF836, ZNF841, ZNF852, ZNF880, ZNF90, ZNHIT2, ZNRF3, ZP3, ZRSR2, ZRSR2P1, ZSCAN12, ZSCAN2, ZSCAN20, ZSCAN29, ZSCAN5A, ZSCAN5B, ZSCAN5C, ZSCAN5DP, ZSWIM4, ZSWIM5, ZSWIM9, ZXDA, ZXDB

Study: PMC6499833
